Shallow orbits
Homo sapiens, DisGeNET, all sources

UMLS: C1865244
Class: Finding

Score 0.1 to 0.3 (20):
SERPINH1, FBN1, FGFR1, FGFR2, FLNB, HNRNPK, KCNJ6, MITF, NFIX, P4HB, PLAGL1, TWIST1, BRPF1, CNTNAP1, PLOD3, SHPK, SETBP1, HYMAI, ADAMTS10, ESCO2
